Organism: Homo sapiens
Source: Enrichr library Rummagene kinases
Set type: gene sets mined from supplementary tables of open-access papers
Resource: https://rummagene.com/

Genes (15):
- ERBB3 (erb-b2 receptor tyrosine kinase 3)
- ERBB4 (erb-b2 receptor tyrosine kinase 4)
- FBXW7 (F-box and WD repeat domain containing 7)
- FZD10 (frizzled class receptor 10)
- HRAS (HRas proto-oncogene, GTPase)
- IDH1 (isocitrate dehydrogenase (NADP(+)) 1)
- IDH2 (isocitrate dehydrogenase (NADP(+)) 2)
- IGF1R (insulin like growth factor 1 receptor)
- IGF2 (insulin like growth factor 2)
- IRS2 (insulin receptor substrate 2)
- KIT (KIT proto-oncogene, receptor tyrosine kinase)
- KRAS (KRas proto-oncogene, GTPase)
- LRP5 (LDL receptor related protein 5)
- MTOR (mechanistic target of rapamycin kinase)
- MYCN (MYCN proto-oncogene, bHLH transcription factor)

Set: PMC7850495-pone.0246356.s001.docx-0-ERBB2 ERBB2
Study: PMC7850495
